Regulator: Dlx2 (distal-less homeobox 2)
Species: Mus musculus
Database: RegNetwork

Targets (4):
- Msx1 (msh homeobox 1)
- Sp7 (Sp7 transcription factor 7)
- Dlx1 (distal-less homeobox 1)
- Alx4 (aristaless-like homeobox 4)
